Organism: Homo sapiens
Source: PathWhiz, Enrichment Map gene sets

Genes (23):
- ACER1 (alkaline ceramidase 1)
- ACER3 (alkaline ceramidase 3)
- ARSA (arylsulfatase A)
- B4GALT6 (beta-1,4-galactosyltransferase 6)
- CERK (ceramide kinase)
- DEGS2 (delta 4-desaturase, sphingolipid 2)
- ENPP7 (ectonucleotide pyrophosphatase/phosphodiesterase 7)
- GAL3ST1 (galactose-3-O-sulfotransferase 1)
- GALC (galactosylceramidase)
- GBA1 (glucosylceramidase beta 1)
- GLA (galactosidase alpha)
- GLB1 (galactosidase beta 1)
- KDSR (3-ketodihydrosphingosine reductase)
- NEU3 (neuraminidase 3)
- PLPP1 (phospholipid phosphatase 1)
- SGMS1 (sphingomyelin synthase 1)
- SGPL1 (sphingosine-1-phosphate lyase 1)
- SGPP2 (sphingosine-1-phosphate phosphatase 2)
- SPHK2 (sphingosine kinase 2)
- SPTLC1 (serine palmitoyltransferase long chain base subunit 1)
- SPTLC2 (serine palmitoyltransferase long chain base subunit 2)
- UGCG (UDP-glucose ceramide glucosyltransferase)
- UGT8 (UDP glycosyltransferase 8)

Pathway: Gaucher Disease
Identifier: PW000201
